Disease: congenital analbuminemia
Species: Homo sapiens
Database: GenCC gene-disease validity submissions
Identifier: MONDO:0014449

Genes (1):
- ALB (albumin): definitive (autosomal recessive, Ambry Genetics); definitive (autosomal recessive, ClinGen) PMID:7937781 PMID:15613718; strong (autosomal recessive, Labcorp Genetics (formerly Invitae)) PMID:2068071 PMID:3353369; supportive (autosomal recessive, Orphanet) PMID:7937781 PMID:15996651; 1 more
